GO term: sensory perception of smell (part 1 of 3)
Species: Mus musculus
Database: Gene Ontology annotations
Description: The series of events required for an organism to receive an olfactory stimulus, convert it to a molecular signal, and recognize and characterize the signal. Olfaction involves the detection of chemical composition of an organism's ambient medium by chemoreceptors. This is a neurological process.
Identifier: GO:0007608
Synonyms: olfaction; scent perception; sense of smell; smell perception
Parent terms: is a sensory perception of chemical stimulus
Child terms with annotated genes: detection of chemical stimulus involved in sensory perception of smell (1146)
Aspect: biological process
Evidence codes: IBA biological aspect of ancestor; IDA direct assay; IEA electronic annotation; IEP expression pattern; IGI genetic interaction; IMP mutant phenotype; ISA sequence alignment; ISO sequence orthology; ISS sequence or structural similarity; TAS traceable author statement

Genes annotated directly (1073):
- Or2y1g: acts upstream of or within, ISA PMID:14611657
- Or6c201: acts upstream of or within, ISA PMID:14611657
- Or52n2b: acts upstream of or within, ISA PMID:14611657
- Or8b40: acts upstream of or within, ISA PMID:14611657 | involved in, IBA
- Or4b1b: acts upstream of or within, ISA PMID:14611657
- Or4f52: acts upstream of or within, ISA PMID:14611657
- Or2l13b (olfactory receptor family 2 subfamily L member 13B): acts upstream of or within, ISA PMID:14611657
- Or7e166: acts upstream of or within, ISA PMID:14611657
- Or52n4b: acts upstream of or within, ISA PMID:14611657
- Or7g26: acts upstream of or within, ISA PMID:14611657
- Or2b7: acts upstream of or within, ISA PMID:14611657
- Or5w16: acts upstream of or within, ISA PMID:14611657 | involved in, IBA
- Or2l13: acts upstream of or within, ISA PMID:14611657
- Or4c35: acts upstream of or within, ISA PMID:14611657
- Or9g4: acts upstream of or within, ISA PMID:14611657 | involved in, IBA
- Or5p1 (olfactory receptor family 5 subfamily P member 1): acts upstream of or within, ISA PMID:14611657 | involved in, IBA
- Or51ab3: acts upstream of or within, ISA PMID:14611657
- Or51ac3: acts upstream of or within, ISA PMID:14611657
- Or5aq6: acts upstream of or within, ISA PMID:14611657 | involved in, IBA
- Or1e30: acts upstream of or within, ISA PMID:14611657
- Or5au1: acts upstream of or within, ISA PMID:14611657
- Or14a258: acts upstream of or within, ISA PMID:14611657 | involved in, IBA
- Or14j5: acts upstream of or within, ISA PMID:14611657 | involved in, IBA
- Or2t6: acts upstream of or within, ISA PMID:14611657
- Or13g1: acts upstream of or within, ISA PMID:14611657
- Or6c66: acts upstream of or within, ISA PMID:14611657
- Or6c74: acts upstream of or within, ISA PMID:14611657
- Or4x11: acts upstream of or within, ISA PMID:14611657
- Or4k47: acts upstream of or within, ISA PMID:14611657
- Or8g2: acts upstream of or within, ISA PMID:14611657 | involved in, IBA
- Or52l1: acts upstream of or within, ISA PMID:14611657
- Or5v1b (olfactory receptor family 5 subfamily V member 1B): acts upstream of or within, ISO PMID:14611657
- Or5b12b: acts upstream of or within, ISA PMID:14611657 | involved in, IBA
- Or6c3: acts upstream of or within, ISA PMID:14611657
- Or5k1: acts upstream of or within, ISA PMID:14611657 | involved in, IBA
- Or6c203: acts upstream of or within, ISA PMID:14611657
- Or9s27: acts upstream of or within, ISA PMID:14611657 | involved in, IBA
- Or2ag13: acts upstream of or within, ISA PMID:14611657
- Or10p21: acts upstream of or within, ISA PMID:14611657 | involved in, IBA
- Or10b1: acts upstream of or within, ISA PMID:14611657 | involved in, IBA
- Or14j7: acts upstream of or within, ISA PMID:14611657 | involved in, IBA
- Or5b107: acts upstream of or within, ISA PMID:14611657 | involved in, IBA
- Or10al7: acts upstream of or within, ISA PMID:14611657
- Or4f14: acts upstream of or within, ISA PMID:14611657
- Or5p61: acts upstream of or within, ISA PMID:14611657 | involved in, IBA
- Or2h15 (olfactory receptor family 2 subfamily H member 15): acts upstream of or within, ISA PMID:14611657
- Or10ag56: acts upstream of or within, ISA PMID:14611657
- Or6c33: acts upstream of or within, ISA PMID:14611657
- Or10x4: acts upstream of or within, ISA PMID:14611657
- Or51f1e: acts upstream of or within, ISA PMID:14611657
- Or6c212: acts upstream of or within, ISA PMID:14611657
- Or11a4: acts upstream of or within, ISO PMID:14611657
- Or52e7: acts upstream of or within, ISA PMID:14611657
- Or1j17: acts upstream of or within, ISA PMID:14611657
- Or52e15: acts upstream of or within, ISA PMID:14611657
- Or2ag1: acts upstream of or within, ISA PMID:14611657
- Or2ak4: acts upstream of or within, ISA PMID:14611657
- Or6b6: acts upstream of or within, ISA PMID:14611657 | involved in, IBA
- Or8b1b: acts upstream of or within, ISA PMID:14611657 | involved in, IBA
- Or9r7: acts upstream of or within, ISA PMID:14611657 | involved in, IBA
- Pde4a: acts upstream of or within, IGI with Pde1c PMID:19305400
- Or4c101: acts upstream of or within, ISA PMID:14611657
- Or8k53 (olfactory receptor family 8 subfamily K member 53): acts upstream of or within, ISA PMID:14611657 | involved in, IBA
- Or1j19: acts upstream of or within, ISA PMID:14611657
- Or52ab7: acts upstream of or within, ISA PMID:14611657
- Or52i2: acts upstream of or within, ISA PMID:14611657
- Or4k38 (olfactory receptor family 4 subfamily K member 38): acts upstream of or within, ISA PMID:14611657
- Bpifb9b: involved in, IEA
- Or13a21: acts upstream of or within, ISA PMID:14611657 | involved in, IBA
- Or52d13: acts upstream of or within, ISA PMID:14611657
- Or9s23 (olfactory receptor family 9 subfamily S member 23): acts upstream of or within, ISA PMID:14611657 | involved in, IBA
- Or6a2 (olfactory receptor family 6 subfamily A member 2): acts upstream of or within, ISA PMID:14611657
- Or8g30 (olfactory receptor family 8 subfamily G member 30): acts upstream of or within, ISA PMID:14611657 | involved in, IBA
- Or1j10: acts upstream of or within, ISA PMID:14611657
- Or9g4b: acts upstream of or within, ISA PMID:14611657 | involved in, IBA
- Or5b111: acts upstream of or within, ISA PMID:14611657 | involved in, IBA
- Or6k4: acts upstream of or within, ISA PMID:14611657
- Or8b101: acts upstream of or within, ISA PMID:14611657 | involved in, IBA
- Or9g20: acts upstream of or within, ISA PMID:14611657
- Or5p73: acts upstream of or within, ISA PMID:14611657 | involved in, IBA
- Or5ac16: acts upstream of or within, ISA PMID:14611657 | involved in, IBA
- Or8g50: acts upstream of or within, ISA PMID:14611657 | involved in, IBA
- Or5k15: acts upstream of or within, ISA PMID:14611657 | involved in, IBA
- Or4b13: acts upstream of or within, ISA PMID:14611657
- Or8k3b: acts upstream of or within, ISA PMID:14611657 | involved in, IBA
- Or11g2: acts upstream of or within, ISA PMID:14611657
- Or7c70: acts upstream of or within, ISA PMID:14611657
- Or4c11c: acts upstream of or within, ISA PMID:14611657
- Or1f19: acts upstream of or within, ISA PMID:14611657
- Or2f1b: acts upstream of or within, ISA PMID:14611657
- Or7e169: acts upstream of or within, ISA PMID:14611657
- Or5d47: acts upstream of or within, IDA PMID:11487625; ISA PMID:14611657 | involved in, IBA
- Or5h26: acts upstream of or within, ISA PMID:14611657 | involved in, IBA
- Or13c7: acts upstream of or within, TAS PMID:10452948; ISA PMID:14611657
- Or5w13: acts upstream of or within, ISA PMID:14611657
- Or1l4: acts upstream of or within, ISA PMID:14611657
- Or2y13: acts upstream of or within, ISA PMID:14611657
- Or8g35: acts upstream of or within, ISA PMID:14611657 | involved in, IBA
- Or12d2: acts upstream of or within, ISO PMID:14611657
- Or52w1: acts upstream of or within, ISA PMID:14611657
- Or10a5: acts upstream of or within, ISA PMID:14611657
- Or5b112: acts upstream of or within, ISA PMID:14611657 | involved in, IBA
- Syt10: involved in, IMP PMID:21496647
- Or6c2b: acts upstream of or within, ISA PMID:14611657
- Or11i1: acts upstream of or within, ISA PMID:14611657
- Or10d4: acts upstream of or within, ISA PMID:14611657
- Or8b39: acts upstream of or within, ISA PMID:14611657 | involved in, IBA
- Or52z14: acts upstream of or within, ISA PMID:14611657
- Or51a43 (olfactory receptor family 51 subfamily A member 43): acts upstream of or within, ISA PMID:14611657
- Or6z5: acts upstream of or within, ISA PMID:14611657
- Or4c125: acts upstream of or within, ISA PMID:14611657
- Or8u9: acts upstream of or within, ISA PMID:14611657 | involved in, IBA
- Or6c5c: acts upstream of or within, ISA PMID:14611657
- Or2k2 (olfactory receptor family 2 subfamily K member 2): acts upstream of or within, ISA PMID:14611657
- Or10h1: acts upstream of or within, ISO PMID:14611657
- Or2aj6 (olfactory receptor family 2 subfamily AJ member 6): acts upstream of or within, ISA PMID:14611657
- Or10c1: acts upstream of or within, ISO PMID:14611657
- Or5an9: acts upstream of or within, ISA PMID:14611657 | involved in, IBA
- Or4f56: acts upstream of or within, ISA PMID:14611657
- Or2ah1: acts upstream of or within, ISA PMID:14611657
- Or51a5: acts upstream of or within, ISA PMID:14611657
- Or6k14 (olfactory receptor family 6 subfamily K member 14): acts upstream of or within, ISA PMID:14611657
- Or4c3: acts upstream of or within, ISA PMID:14611657
- Or5b116: acts upstream of or within, ISA PMID:14611657 | involved in, IBA
- Or5b98: acts upstream of or within, ISA PMID:14611657 | involved in, IBA
- Or8u10: acts upstream of or within, ISA PMID:14611657 | involved in, IBA
- Gucy2d: involved in, IMP PMID:17724338
- Or2ak5: acts upstream of or within, ISA PMID:14611657
- Or10z1 (olfactory receptor family 10 subfamily Z member 1): acts upstream of or within, ISA PMID:14611657
- Or5b118: acts upstream of or within, ISA PMID:14611657 | involved in, IBA
- Bbs4: acts upstream of or within, IMP PMID:15322545
- Or13a17: acts upstream of or within, ISA PMID:14611657 | involved in, IBA
- Or2q1: acts upstream of or within, ISA PMID:14611657
- Or8k27: acts upstream of or within, ISA PMID:14611657 | involved in, IBA
- Or56a4: acts upstream of or within, ISA PMID:14611657
- Or6c69c: acts upstream of or within, ISA PMID:14611657
- Or10q1: acts upstream of or within, ISA PMID:14611657 | involved in, IBA
- Or10v1: acts upstream of or within, ISA PMID:14611657 | involved in, IBA
- Or7e168: acts upstream of or within, ISA PMID:14611657
- Or4c100: acts upstream of or within, ISA PMID:14611657
- Or2d36: acts upstream of or within, ISA PMID:14611657
- Or5c1 (olfactory receptor family 5 subfamily C member 1): acts upstream of or within, ISA PMID:14611657 | involved in, IBA
- Or4c117: acts upstream of or within, ISA PMID:14611657
- Or8g21: acts upstream of or within, ISA PMID:14611657 | involved in, IBA
- Or5p53: acts upstream of or within, ISA PMID:14611657 | involved in, IBA
- Or1f12: acts upstream of or within, ISA PMID:14611657
- Or4k41: acts upstream of or within, ISA PMID:14611657
- Or10aa1: acts upstream of or within, ISA PMID:14611657
- Or9k7 (olfactory receptor family 9 subfamily K member 7): acts upstream of or within, ISA PMID:14611657 | involved in, IBA
- Or6c210: acts upstream of or within, ISA PMID:14611657
- Or4b1: acts upstream of or within, ISA PMID:14611657
- Or7a41: acts upstream of or within, ISA PMID:14611657
- Or8k23: acts upstream of or within, ISA PMID:14611657 | involved in, IBA
- Or5p67: acts upstream of or within, ISA PMID:14611657 | involved in, IBA
- Or8g51: acts upstream of or within, ISA PMID:14611657 | involved in, IBA
- Or8b43: acts upstream of or within, ISA PMID:14611657 | involved in, IBA
- Or2ag2b: acts upstream of or within, ISA PMID:14611657
- Or5b106: acts upstream of or within, ISA PMID:14611657 | involved in, IBA
- Or6c69: acts upstream of or within, ISA PMID:14611657
- Or13a28: acts upstream of or within, ISA PMID:14611657 | involved in, IBA
- Or5d45: acts upstream of or within, ISA PMID:14611657 | involved in, IBA
- Or8h9: acts upstream of or within, ISA PMID:14611657 | involved in, IBA
- Or13d1: acts upstream of or within, ISA PMID:14611657
- Or10al3: acts upstream of or within, ISA PMID:14611657
- Or11h23: acts upstream of or within, ISA PMID:14611657
- Or1j15: acts upstream of or within, ISA PMID:14611657
- Or52ae9: acts upstream of or within, ISA PMID:14611657
- Or1p1: acts upstream of or within, ISA PMID:14611657
- Or7a35 (olfactory receptor family 7 subfamily A member 35): acts upstream of or within, ISA PMID:14611657
- Or5p68: acts upstream of or within, ISA PMID:14611657 | involved in, IBA
- Or14a256: acts upstream of or within, ISA PMID:14611657 | involved in, IBA
- Or2y1b (olfactory receptor family 2 subfamily Y member 1B): acts upstream of or within, ISA PMID:14611657
- Or51e2: acts upstream of or within, ISS PMID:11707321; ISA PMID:14611657
- Or8b1c: acts upstream of or within, ISA PMID:14611657 | involved in, IBA
- Or6ae1 (olfactory receptor family 6 subfamily AE member 1): acts upstream of or within, ISA PMID:14611657
- Or7g20 (olfactory receptor family 7 subfamily G member 20): acts upstream of or within, ISA PMID:14611657
- Or5g9: acts upstream of or within, ISA PMID:14611657 | involved in, IBA
- Or5p76: acts upstream of or within, ISA PMID:14611657 | involved in, IBA
- Or4k42: acts upstream of or within, ISA PMID:14611657
- Or8c13: acts upstream of or within, ISA PMID:14611657 | involved in, IBA
- Or8k40: acts upstream of or within, ISA PMID:14611657 | involved in, IBA
- Or10g9b: acts upstream of or within, ISA PMID:14611657
- Or6c76 (olfactory receptor family 6 subfamily C member 76): acts upstream of or within, ISA PMID:14611657
- Or1af1: acts upstream of or within, ISA PMID:14611657
- Or6c2: acts upstream of or within, ISA PMID:14611657
- Or4p23: acts upstream of or within, ISA PMID:14611657
- Or4k45: acts upstream of or within, ISA PMID:14611657
- Or52m1: acts upstream of or within, ISA PMID:14611657
- Or8s8: acts upstream of or within, ISA PMID:14611657
- Or4c112: acts upstream of or within, ISA PMID:14611657
- Or6c75: acts upstream of or within, ISA PMID:14611657
- Or12k5: acts upstream of or within, ISA PMID:14611657
- Or1n1b: acts upstream of or within, ISO PMID:14611657
- Or10al5: acts upstream of or within, ISA PMID:14611657
- Or1e22: acts upstream of or within, ISA PMID:14611657
- Or5m9b: acts upstream of or within, ISA PMID:14611657 | involved in, IBA
- Or4c113: acts upstream of or within, ISA PMID:14611657
- Or8d6 (olfactory receptor family 8 subfamily D member 6): acts upstream of or within, ISA PMID:14611657 | involved in, IBA
- Or5aq7: acts upstream of or within, ISA PMID:14611657 | involved in, IBA
- Or5d40: acts upstream of or within, ISA PMID:14611657 | involved in, IBA
- Or10al6: acts upstream of or within, ISA PMID:14611657
- Or5p54: acts upstream of or within, ISA PMID:14611657 | involved in, IBA
- Or14j6: acts upstream of or within, ISA PMID:14611657 | involved in, IBA
- Or51f23b: acts upstream of or within, ISA PMID:14611657
- Drd2: acts upstream of or within, IMP PMID:16765459
- Or5t15 (olfactory receptor family 5 subfamily T member 15): acts upstream of or within, ISA PMID:14611657 | involved in, IBA
- Or10j27: acts upstream of or within, ISA PMID:14611657
- Or4c126 (olfactory receptor family 4 subfamily C member 126): acts upstream of or within, ISA PMID:14611657
- Or4c15b: acts upstream of or within, ISA PMID:14611657
- Or5d44: acts upstream of or within, ISA PMID:14611657 | involved in, IBA
- Or6c208 (olfactory receptor family 6 subfamily C member 208): acts upstream of or within, ISA PMID:14611657
- Or14c46 (olfactory receptor family 14 subfamily C member 46): acts upstream of or within, ISA PMID:14611657
- Or8b38: acts upstream of or within, ISA PMID:14611657 | involved in, IBA
- Or4p20: acts upstream of or within, ISA PMID:14611657
- Or5t5: acts upstream of or within, ISA PMID:14611657 | involved in, IBA
- Or13a26: acts upstream of or within, ISA PMID:14611657 | involved in, IBA
- Or4c124: acts upstream of or within, ISA PMID:14611657
- Or6b13 (olfactory receptor family 6 subfamily B member 13): acts upstream of or within, ISA PMID:14611657
- Or4f7: acts upstream of or within, ISO PMID:14611657
- Or10j3b: acts upstream of or within, ISA PMID:14611657
- Or1e34: acts upstream of or within, ISA PMID:14611657
- Or5j3 (olfactory receptor family 5 subfamily J member 3): acts upstream of or within, ISO PMID:14611657 | involved in, IBA
- Or12e9: acts upstream of or within, ISA PMID:14611657
- Or5bh3: acts upstream of or within, ISA PMID:14611657 | involved in, IBA
- Or13a19: acts upstream of or within, ISA PMID:14611657 | involved in, IBA
- Or4c120 (olfactory receptor family 4 subfamily C member 120): acts upstream of or within, ISA PMID:14611657
- Or10k2: acts upstream of or within, ISA PMID:14611657
- Or51m1: acts upstream of or within, ISA PMID:14611657
- Or1e1c: acts upstream of or within, ISA PMID:14611657
- Or4k44: acts upstream of or within, ISA PMID:14611657
- Or51q1: acts upstream of or within, ISA PMID:14611657
- Or13j1: acts upstream of or within, TAS PMID:10452948; ISA PMID:14611657
- Or13c3: acts upstream of or within, ISA PMID:14611657
- Or4z4: acts upstream of or within, ISA PMID:14611657
- Or51f2: acts upstream of or within, ISA PMID:14611657
- Or7g21: acts upstream of or within, ISA PMID:14611657
- Or8g52 (olfactory receptor family 8 subfamily G member 52): acts upstream of or within, ISA PMID:14611657 | involved in, IBA
- Or2b28: acts upstream of or within, ISA PMID:14611657
- Or5d41: acts upstream of or within, ISA PMID:14611657 | involved in, IBA
- Or2a57: acts upstream of or within, ISA PMID:14611657
- Or1a1: acts upstream of or within, ISO PMID:14611657
- Or7a36: acts upstream of or within, ISA PMID:14611657
- Or9q1: acts upstream of or within, ISA PMID:14611657 | involved in, IBA
- Or1i2: acts upstream of or within, ISA PMID:14611657
- Or6k2: acts upstream of or within, ISA PMID:14611657
- Or52b3: acts upstream of or within, ISA PMID:14611657
- Ubr3: involved in, IMP PMID:17462990
- Or9g3: acts upstream of or within, ISA PMID:14611657 | involved in, IBA
- Or10aa3: acts upstream of or within, ISA PMID:14611657
- Or2y8: acts upstream of or within, ISA PMID:14611657
- Or6c68: acts upstream of or within, ISA PMID:14611657
- Or6b9: acts upstream of or within, ISA PMID:14611657
- Or5b99: acts upstream of or within, ISA PMID:14611657 | involved in, IBA
- Or5b96: acts upstream of or within, ISA PMID:14611657 | involved in, IBA
- Or8g27: acts upstream of or within, ISA PMID:14611657 | involved in, IBA
- Gnal: acts upstream of or within, IMP PMID:9459443
- Best2: involved in, IEP PMID:16912113
- Cnga4: acts upstream of or within, IMP PMID:11739959; IMP PMID:12649326
- Or5as1: acts upstream of or within, ISA PMID:14611657 | involved in, IBA
- Or52h9: acts upstream of or within, ISA PMID:14611657
- Or2a20: acts upstream of or within, ISA PMID:14611657
- Or8b41: acts upstream of or within, ISA PMID:14611657 | involved in, IBA
- Or6c6: acts upstream of or within, ISA PMID:14611657
- Or2t26 (olfactory receptor family 2 subfamily T member 26): acts upstream of or within, ISA PMID:14611657
- Or52n4: acts upstream of or within, ISA PMID:14611657
- Or51aa5: acts upstream of or within, ISA PMID:14611657
- Or5v1: acts upstream of or within, ISO PMID:14611657
- Or4k77: acts upstream of or within, ISA PMID:14611657
- Or8g54: acts upstream of or within, ISA PMID:14611657 | involved in, IBA
- Or7g32 (olfactory receptor family 7 subfamily G member 32): acts upstream of or within, ISA PMID:14611657
- Or5ae2 (olfactory receptor family 5 subfamily AE member 2): acts upstream of or within, ISA PMID:14611657 | involved in, IBA
- Or5m8: acts upstream of or within, ISA PMID:14611657 | involved in, IBA
- Or8b1: acts upstream of or within, ISA PMID:14611657 | involved in, IBA
- Or4c121: acts upstream of or within, ISA PMID:14611657
- Or14c44: acts upstream of or within, ISA PMID:14611657 | involved in, IBA
- Or8g24: acts upstream of or within, ISA PMID:14611657 | involved in, IBA
- Or10w1: acts upstream of or within, ISA PMID:14611657
- Or1j4: acts upstream of or within, ISA PMID:14611657
- Or7h8: acts upstream of or within, ISA PMID:14611657
- Or2g25 (olfactory receptor family 2 subfamily G member 25): acts upstream of or within, ISA PMID:14611657
- Or2a5: acts upstream of or within, ISA PMID:14611657
- Or8k35 (olfactory receptor family 8 subfamily K member 35): acts upstream of or within, ISA PMID:14611657 | involved in, IBA
- Or10p1: acts upstream of or within, ISA PMID:14611657
- Or5p55: acts upstream of or within, ISA PMID:14611657 | involved in, IBA
- Or5b109: acts upstream of or within, ISA PMID:14611657 | involved in, IBA
- Or8b12b: acts upstream of or within, ISA PMID:14611657 | involved in, IBA
- Or11g1 (olfactory receptor family 11 subfamily G member 1): acts upstream of or within, ISA PMID:14611657
- Or5p72: acts upstream of or within, ISA PMID:14611657 | involved in, IBA
- Or8g17: acts upstream of or within, ISA PMID:14611657 | involved in, IBA
- Or7g34: acts upstream of or within, ISA PMID:14611657
- Or8b12: acts upstream of or within, ISA PMID:14611657 | involved in, IBA
- Or12k7: acts upstream of or within, ISA PMID:14611657
- Or4p7: acts upstream of or within, ISA PMID:14611657
- Or4c10b: acts upstream of or within, ISA PMID:14611657
- Or6c35: acts upstream of or within, ISA PMID:14611657
- Or10d4c: acts upstream of or within, ISA PMID:14611657
- Ric8b: involved in, IDA PMID:29118104
- Or5af2: acts upstream of or within, ISA PMID:14611657 | involved in, IBA
- Or1e16: acts upstream of or within, ISA PMID:14611657
- Or4k5 (olfactory receptor family 4 subfamily K member 5): acts upstream of or within, ISA PMID:14611657
- Or5b108: acts upstream of or within, ISA PMID:14611657 | involved in, IBA
- Or5p80 (olfactory receptor family 5 subfamily P member 80): acts upstream of or within, ISA PMID:14611657 | involved in, IBA
- Or1e26: acts upstream of or within, ISA PMID:14611657
- Or8c17: acts upstream of or within, ISA PMID:14611657 | involved in, IBA
- Or52h2: acts upstream of or within, ISA PMID:14611657
- Or8b54: acts upstream of or within, ISA PMID:14611657 | involved in, IBA
- Or4k51: acts upstream of or within, ISA PMID:14611657
- Or9m1: acts upstream of or within, ISA PMID:14611657 | involved in, IBA
- Or13a24: acts upstream of or within, ISA PMID:14611657 | involved in, IBA
- Or5m13b: acts upstream of or within, ISA PMID:14611657 | involved in, IBA
- Or5h23: acts upstream of or within, ISA PMID:14611657 | involved in, IBA
- Or10a3n: acts upstream of or within, ISA PMID:14611657
- Or5h25: acts upstream of or within, ISA PMID:14611657 | involved in, IBA
- Ano9: involved in, IMP PMID:36330924
- Or10a48: acts upstream of or within, ISA PMID:14611657
- Or10g1b: acts upstream of or within, ISA PMID:14611657
- Omp: acts upstream of or within, IMP PMID:10094125 | involved in, IEA; IBA
- Or8k32: acts upstream of or within, ISA PMID:14611657 | involved in, IBA
- Or5ac21 (olfactory receptor family 5 subfamily AC member 21): acts upstream of or within, ISA PMID:14611657 | involved in, IBA
- Or7g12: acts upstream of or within, ISA PMID:14611657
- Or10g7: acts upstream of or within, ISA PMID:14611657
- Or52a5: acts upstream of or within, ISA PMID:14611657
- Or1e23: acts upstream of or within, ISA PMID:14611657
- Or8g37: acts upstream of or within, ISA PMID:14611657 | involved in, IBA
- Or4f61 (olfactory receptor family 4 subfamily F member 61): acts upstream of or within, ISA PMID:14611657
- Or8b4: acts upstream of or within, ISA PMID:14611657 | involved in, IBA
- Or14j2: acts upstream of or within, ISA PMID:14611657 | involved in, IBA
- Or1q1: acts upstream of or within, ISA PMID:14611657
- Or4m1: acts upstream of or within, ISA PMID:14611657
- Or4c31: acts upstream of or within, ISA PMID:14611657
- Or4c11: acts upstream of or within, ISA PMID:14611657
- Bbs1: acts upstream of or within, IMP PMID:15322545
- Or52s1b: acts upstream of or within, ISA PMID:14611657
- Or14c39: acts upstream of or within, ISA PMID:14611657 | involved in, IBA
- Or2ag19: acts upstream of or within, ISA PMID:14611657
- Or51b4: acts upstream of or within, ISA PMID:14611657
- Or5w17: acts upstream of or within, ISA PMID:14611657 | involved in, IBA
- Or5d38: acts upstream of or within, ISA PMID:14611657 | involved in, IBA
- Or51h5: acts upstream of or within, ISA PMID:14611657
- Or10v5: acts upstream of or within, ISA PMID:14611657 | involved in, IBA
- Or5ak4: acts upstream of or within, ISA PMID:14611657 | involved in, IBA
- Or5m10b (olfactory receptor family 5 subfamily M member 10B): acts upstream of or within, ISA PMID:14611657 | involved in, IBA
- Or5ac17: acts upstream of or within, ISA PMID:14611657 | involved in, IBA
- Or6d13: acts upstream of or within, ISA PMID:14611657
- Or5w1b: acts upstream of or within, ISA PMID:14611657 | involved in, IBA
- Or52m2: acts upstream of or within, ISA PMID:14611657
- Or5p81: acts upstream of or within, ISA PMID:14611657 | involved in, IBA
- Or14j8: acts upstream of or within, ISA PMID:14611657 | involved in, IBA
- Or9a4: acts upstream of or within, ISA PMID:14611657
- Or1e19: acts upstream of or within, ISA PMID:14611657
- Or4f57: acts upstream of or within, ISA PMID:14611657
- Or5t16: acts upstream of or within, ISA PMID:14611657 | involved in, IBA
- Or6z7: acts upstream of or within, ISA PMID:14611657
- Or8g19: acts upstream of or within, ISA PMID:14611657 | involved in, IBA
- Or8b36: acts upstream of or within, ISA PMID:14611657 | involved in, IBA
